GO term: GDP-L-fucose biosynthetic process
Species: Xenopus tropicalis
Database: Gene Ontology annotations
Description: The chemical reactions and pathways resulting in the formation of GDP-L-fucose, a substance composed of L-fucose in glycosidic linkage with guanosine diphosphate.
Identifier: GO:0042350
Synonyms: GDP-L-fucose anabolism; GDP-L-fucose biosynthesis; GDP-L-fucose formation; GDP-L-fucose synthesis
Parent terms: is a nucleotide-sugar biosynthetic process; is a GDP-L-fucose metabolic process
Child terms with annotated genes: 'de novo' GDP-L-fucose biosynthetic process (2); GDP-L-fucose salvage (3)
Aspect: biological process
Evidence codes: IEA electronic annotation

Genes annotated directly (3):
- fcsk (fucose kinase): acts upstream of or within, IEA
- fpgt (fucose-1-phosphate guanylyltransferase): acts upstream of or within, IEA
- fpgtl (fucose-1-phosphate guanylyltransferase like): acts upstream of or within, IEA

Further genes annotated to more specific terms (3):
gfus, gmds, LOC116410499
